Organism: Danio rerio
Source: Gene Ontology annotations
Aspect: cellular component
Evidence codes: IBA biological aspect of ancestor; ISS sequence or structural similarity

Genes annotated directly (3):
- rbbp4 (retinoblastoma binding protein 4): part of, ISS
- chaf1a (chromatin assembly factor 1, subunit A (p150)): part of, ISS; IBA
- chaf1b (chromatin assembly factor 1, subunit B): part of, IBA

GO term: CAF-1 complex
A conserved heterotrimeric protein complex that promotes histone H3 and H4 deposition onto newly synthesized DNA during replication or DNA repair; specifically facilitates replication-dependent nucleosome assembly with the major histone H3 (H3.1). In many species the CAF-1 subunits are designated p150, p60, and p48.
Identifier: GO:0033186
Synonyms: chromatin assembly factor 1 complex
Parent terms: is a protein-containing complex
